PX-BAR domain containing
Homo sapiens, HGNC gene groups

PX domain proteins bind phosphoinositides and participate in membrane remodeling and trafficking events. References: PMID:24113029, PMID:28627515, PMID:28627515.

Identifier: HGNC group 1290
Parent terms: subgroup of AH/BAR superfamily

Members (12):
SNX1 SNX32 SNX8 SNX5 SNX33 SNX30 SNX7 SNX2 SNX6 SNX4 SNX9 SNX18
